DNA replication checkpoint signaling
Arabidopsis thaliana, Gene Ontology annotations

A signal transduction process that contributes to a DNA replication checkpoint, that prevents the initiation of nuclear division until DNA replication is complete, thereby ensuring that progeny inherit a full complement of the genome.

Identifier: GO:0000076
Synonyms: DNA replication checkpoint; signal transduction involved in DNA replication checkpoint
Parent terms: is a DNA integrity checkpoint signaling
Child terms with annotated genes: mitotic DNA replication checkpoint signaling (4)
Aspect: biological process
Evidence codes: IBA biological aspect of ancestor; IEA electronic annotation

Genes annotated directly (2):
- WEE1 (WEE1-like kinase): involved in, IEA
- AT3G02820 (zinc knuckle (CCHC-type) family protein): involved in, IEA

Genes annotated directly: involved in, IBA (4):
CDT1A, CDT1B, RAD9, ATIM

Further genes annotated to more specific terms (4):
- AT1G77620 (P-loop containing nucleoside triphosphate hydrolases superfamily protein)
- AT3G02860 (zinc ion binding protein)
- AT5G52950 (LIM domain protein)
- ATRAD17 (RADIATION SENSITIVE 17)
